ATP:ADP antiporter activity
Rattus norvegicus, Gene Ontology annotations

Catalysis of the reaction: ATP(out) + ADP(in) = ATP(in) + ADP(out).

Identifier: GO:0005471
Synonyms: adenine nucleotide translocase; ADP/ATP carrier protein; ADP/ATP translocase; ATP/ADP exchange; ATP/ADP exchanger
Parent terms: is a ATP transmembrane transporter activity; is a ADP transmembrane transporter activity; is a antiporter activity
Aspect: molecular function
Evidence codes: IBA biological aspect of ancestor; IEA electronic annotation; ISO sequence orthology; ISS sequence or structural similarity

Genes annotated directly (6):
- Slc25a31 (solute carrier family 25 member 31): enables, IEA; ISO
- Slc25a4 (solute carrier family 25 member 4): enables, IEA; ISS; IBA; ISO
- Slc25a42 (solute carrier family 25, member 42): enables, ISS; ISO
- Slc25a5 (solute carrier family 25 member 5): enables, IEA; ISS; IBA; ISO
- Slc25a5l1 (solute carrier family 25 member 5 like 1): enables, IEA; IBA
- Slc35b1 (solute carrier family 35, member B1): enables, ISO
